Organism: Homo sapiens
Source: KEA3, GTEx.coexp library
Content: genes co-expressed with the kinase across GTEx samples

Co-expressed genes (300):
ABI3BP, ABRAXAS1, ACVR1, ADAM12, ADAM9, ADAMTS12, ADAMTS2, ADAMTS6, ADAMTSL1, ADGRA2, AFAP1-AS1, AGAP2-AS1, ALDH1L2, ANGPT1, ANXA2, ANXA5, APCDD1L-DT, ARSJ, ARSK, ARX, ASCC3, AXL, BICC1, BNC2, BNC2-AS1,
C8orf48, CALU, CAV1, CCBE1, CCDC80, CD109, CDH11, CDK4, CEP57L1, CEP89, CHML, CHST14, CLEC11A, CLMP, CMKLR2, CNTLN, COL1A1, COL1A2, COL5A1, COL5A2, COL6A1, COL6A2, COL6A3, CPED1, CPZ,
CRIM1, CTHRC1, CUL4B, DCBLD2, DIRC1, DKK1, DNAJC13, DOCK7, DPY19L4, DSE, DSEL, DTWD1, DUBR, DYNC2H1, EDA2R, EEF1A1, EEF2, EFEMP2, EIF2AK4, EMC1, EPG5, EPS8, EVA1B, EVC, EVC2,
EXT1, EXT2, FAM114A1, FAP, FAT4, FBN1, FBXW8, FCF1, FGF5, FKBP10, FKBP14, FKBP7, FKBP9, FKTN, FN1, FOXC2-AS1, FOXD1, FOXL2, FOXL2NB, FRMD6, FSTL1, FZD2, GALNT10, GANAB, GAS1RR,
GAS6-DT, GASK1B-AS1, GCC2-AS1, GLG1, GLI2, GLT8D2, GNAS-AS1, GNB4, GNPNAT1, GOPC, GPR176, GPX8, GREM1, GTF2H3, HAS2, HAUS1, HCG11, HERC4, HFE, HMGA2, HMGXB4, HOXC-AS2, HOXC-AS3, HOXC4, HOXC5,
HOXC6, HOXC8, HS3ST3A1, HTR7P1, IFNE, IFT52, IGF2BP2, IGF2BP3, IKBIP, INSYN2B, IRS1, ITGB1, ITGBL1, ITPRIPL2, JRKL, KCTD9, KDELR3, KIF23, KIF7, KIRREL1, KLHDC8A, LAMA4, LAMC1, LASTR, LAYN,
LGALS1, LINC00517, LINC00525, LINC00607, LINC00707, LINC00857, LINC00960, LINC01085, LINC01111, LINC01117, LINC01119, LINC01204, LINC01638, LINC01775, LINC02454, LNCTAM34A, LOX, LOXL1, LOXL2, LRRC17, LYRM4-AS1, MBTPS2, MEX3A, MFAP2, MIR199A2,
MIR221, MME, MMP14, MPP4, MRC2, MTAP, MTX3, MXRA8, MYOF, MYOSLID, NECTIN3, NID2, NR2F2-AS1, NRK, NT5E, OLFML3, OR7E12P, P3H1, PABPC5, PAPPA, PCDH18, PCDHGA11, PCDHGA7, PCDHGB3, PCDHGB4,
PCNX4, PCOLCE, PCOLCE-AS1, PDGFC, PDGFRA, PLOD1, PLOD2, POFUT1, POGLUT2, POGLUT3, PPIL4, PRIMPOL, PRKD1, PRR16, PRRC1, PSG1, PTK7, PWP1, PXDN, RAB34, RAI14, RASAL2-AS1, RBM43, RCN1, RCN3,
RECK, RECQL, RFX8, ROR1, RPSAP52, RRAS2, RYK, SEC14L1P1, SEC23A, SEC31A, SEPTIN11, SIGLEC11, SLC24A1, SMAD5, SMARCE1, SMURF2, SNAI2, SNAPC1, SOCS5, SPART-AS1, SPRY4-AS1, SRGAP1, SSR4P1, STEAP1, STEAP1B,
STT3A, STT3B, SUCLG2-DT, SUPT3H, SYDE1, TAF1A, TAF2, TCEAL9, TGFBI, TICAM2, TIMP2, TMEM200A, TMEM263, TMSB15B, TNPO1, TNPO1-DT, TPM4, TRAM1, TRAM2, TRIO, TSHZ3, TSSC2, TTC28, TWIST1, TWIST2,
TWSG1, UBXN8, ULBP3, UTP20, VASN, VGLL3, VIM, VIRMA, WARS2-AS1, WNT5A, YAP1, YIPF5, YY2, ZMYM1, ZMYM4, ZNF311, ZNF32-AS2, ZNF354C, ZNF469, ZNF578, ZNF618, ZNF665, ZNF699, ZSCAN20, ZSCAN23

Kinase: CDK15 (cyclin dependent kinase 15)
